# Cytip

Organism: Mus musculus
Source: miEAA, miRTarBase mature

microRNAs (13):
- mmu-miR-129-5p
- mmu-miR-1894-5p
- mmu-miR-329-3p
- mmu-miR-3473c
- mmu-miR-362-3p
- mmu-miR-3963
- mmu-miR-466f-3p
- mmu-miR-466i-3p
- mmu-miR-466m-3p
- mmu-miR-466o-3p
- mmu-miR-582-3p
- mmu-miR-653-5p
- mmu-miR-687
